Organism: Homo sapiens
Source: MSigDB 2026.2.Hs, GO biological process

Members (10):
DDI2, DDX11, DDI1, BLM, RTF2, KAT7, TIMELESS, SPIDR, ATRX, NSMCE3

Gene set: GOBP_RESPONSE_TO_HYDROXYUREA
response to hydroxyurea
Exact source: GO:0072710
